Organism: Mus musculus
Source: RegNetwork

Targets (3):
Pou5f1 Nanog Tfcp2l1

Regulator: Rbm14 (RNA binding motif protein 14)
